Organism: Rattus norvegicus
Source: Gene Ontology annotations
Aspect: molecular function
Evidence codes: IBA biological aspect of ancestor; IDA direct assay; IEA electronic annotation; IMP mutant phenotype; ISO sequence orthology

Genes annotated directly (2):
- Srm: enables, IDA PMID:12843627; IDA PMID:16931179; IMP PMID:8494549; IEA; 2 more
- LOC120101528: enables, IEA

GO term: spermidine synthase activity
Catalysis of the reaction: S-adenosylmethioninamine + putrescine = 5'-methylthioadenosine + spermidine.
Identifier: GO:0004766
Parent terms: is a transferase activity, transferring alkyl or aryl (other than methyl) groups
